positive regulation of replicative senescence
Homo sapiens, Gene Ontology annotations

Any process that activates or increases the frequency, rate or extent of replicative senescence.

Identifier: GO:1904728
Synonyms: up regulation of replicative senescence; up-regulation of replicative senescence; upregulation of replicative senescence
Parent terms: is a positive regulation of cell cycle process; is a regulation of replicative senescence
Regulates: positively regulates replicative senescence
Aspect: biological process
Evidence codes: IDA direct assay

Genes annotated directly (1):
- MIR21 (microRNA 21): involved in, IDA (occurs in endothelial cell) PMID:23496142
